Transcription factor: PMEPA1 (prostate transmembrane protein, androgen induced 1) (part 4 of 5)
Species: Homo sapiens
Database: TFLink, small- and large-scale evidence

Targets, continued:
ARL6, RNF185, ARC, TCL1B, CRYL1, EPHX3, MMP24, GK5, SPOPL, STRN4, MRC1, HEATR6, TRAJ31, SANBR, NIPAL3, FCHSD1, KCNC3, DENND3, ZNF592, FAT2, MESP1, CLYBL, RUNDC3A, WIPI1, AK5,
MFSD2B, HMHB1, MXD3, PAFAH1B1, SPAG5, ZNF491, SCAMP4, ZBED5, ENTR1, CMTM3, HOXC5, PSD3, MORC3, SERPINA4, BDKRB1, RASSF5, CEP89, ZNF471, HCAR1, FRMPD1, GGCT, KBTBD3, SNX13, PLEKHM2, NFXL1,
PYY, SNIP1, IL37, OPALIN, ULK4, OLA1, MSL3, ME2, MDK, XYLT2, SF3B1, S100A3, NR4A3, MORN4, APOL3, TOB1, BACE2, MRPS6, G6PD, OVOL2, HELZ2, SEC14L4, TM6SF1, CMSS1, OAF,
BMP2K, ZBED10P, MTNR1A, STIL, PINLYP, CENPC, TMEM268, STK16, TYMP, SEC11A, DNALI1, MAB21L2, PLEKHA1, SRRM5, RCOR3, GLUL, KCNIP1, RAPSN, RINT1, RBL2, MRPL27, FCRL6, NEDD1, TPCN1, HIRIP3,
CRISP2, TSHR, TRAV20, ATP6AP1, GTF2H5, INMT, AOC1, SP3, KIF14, ACAA2, GEMIN7, NHEJ1, FOXP1, TMEM9B, TTLL3, FBXL15, GCFC2, FAM171B, CDHR2, ALX4, ANKRD37, GPATCH2, PFDN1, TRDJ1, CCDC92,
ARPC5L, CARD10, MAGI1, POLR3K, MSC, SAA2-SAA4, NAA80, NOS1AP, LPCAT2, AMOTL2, CPA1, STAU2, MASP2, CRTC3, HSPBAP1, DDX6, PPARA, IL12B, DNAJB1, ZMAT2, GOT1, ACP1, SLC35D3, MICU3, MINDY3,
KLK4, FAF2, GRIPAP1, IFI30, CALHM1, PTBP2, TMEM132B, FIGNL1, TMEM178B, GJA3, ZNF609, IGFBPL1, DNAAF3, SAPCD2, GPR101, EXOSC5, ZDHHC12, GABRB1, POLM, MAPK6, PSPH, SFMBT1, PTPN23, TDRD12, CREB3L4,
FOXN3, SLC35B1, LRRC74B, MED12L, MKNK2, ISG15, MTHFD2, PPM1D, PRDM13, HCFC1, ECHDC2, ALLC, EYA2, TMEM236, PRKAR1B, ZNF37A, ADORA3, ZSWIM1, PRR23B, PPP4R3B, GPR146, ZNF816, RPTOR, POGK, PRNT,
ZNF142, TOGARAM1, ABCA2, ALG6, ZNF408, ADGRG5, ATP6V1F, POLR2J, MICU2, DDX49, SACK1E, WIPF2, DHTKD1, SALL4, DIABLO, CDT1, R3HDM1, TSSK6, DENND10, DYNLT1, EPHX4, SCAP, SLAIN1, SLC18A3, C8orf74,
CPNE1, SP140, PCDHGB7, OSBPL5, TPP1, CCDC142, ATP6V0A1, ANKRD40CL, THAP7, PTCHD4, C19orf53, OTUD3, C6orf62, BCS1L, TAB1, NR2C2AP, WDR24, PCBP1, TOM1L2, C12orf76, ZNHIT6, MED9, FAM184B, PPP1R3G, ZDHHC3,
DESI2, PLEKHG6, OXNAD1, MYO10, LANCL2, TRAF3, CDK5, RYR1, FSTL4, CANX, COXFA4, TNRC6B, ZNF850, GGT7, FANCM, MAPKAPK3, SLC8A2, DPM3, TMEM132A, C2CD2L, DCTPP1, RNASE11, RGR, NDUFAF6, FAM227B,
LACTB2, NFATC2IP, CNR2, TEX26, BEST1, TRDV3, RASGRP4, TNFRSF21, HOXC9, CDC42EP1, NCS1, ZNF865, ARL6IP5, RPL14, VPS13C, APCDD1, HIPK3, TXNDC12, TRRAP, C19orf12, ZNF585A, TEX30, CXCR3, ZNF224, ACKR1,
NDUFV1, DNAJC2, ZNF260, ENOSF1, VWA8, B3GNT5, RPIA, CCNB2, MCOLN2, FMNL1, PIGZ, GPR25, MRPS30, PDK3, ARHGEF11, ZNF33B, CSNK1G2, SCAF1, PLA2G2D, CD81, ADGRA1, RPL23A, CORO1B, C4orf36, ESPNL,
LAPTM4A, SIGIRR, SP4, MASTL, TNFRSF25, PPIC, CIMIP1, TMEM53, IKZF1, TST, FAM199X, PTPRU, CIAPIN1, INPP5J, RPL36A, CC2D2B, SLC4A8, RWDD3, NTF3, ARID5A, RANGRF, TMEM239, HAUS1, TELO2, XAB2,
TRPM5, PCDHA10, SHISA9, TRAPPC2, ATG16L1, BCAP31, LAMP1, RBBP9, RPS2, C3orf36, ZEB1, SUFU, ZDHHC24, LAMA1, NAAA, GPD1, FZD3, MC2R, EIF3H, RNF212, SLC19A1, INPP4B, MED29, ZNF71, UBALD1,
POLR1E, LRRN1, IP6K3, FIS1, SNAPC3, ASF1B, HGSNAT, CALD1, VWDE, NPDC1, SLC17A5, UEVLD, NTN4, JKAMP, KRAS, CES4A, SLC26A6, TSPAN1, CMIP, LIN7C, TBC1D13, RTN1, DACH2, SOX17, BRINP3,
FAM220A, POGLUT3, SPRED2, IFT54, SPATA24, NOS3, ENPP1, IRS1, CFAP184, PLA2G4E, KLB, CEACAM20, COMP, GJB3, MAP2, RSPH4A, G6PC3, SPTSSA, ALG10, RSPO1, DAPK3, PLIN5, DNAH9, SOX21, GLOD5,
LOXL1, SCYL3, AFAP1L2, IL17RB, CRELD2, NIM1K, SCARA5, SLC26A10P, TIMP3, KAZN, PADI6, MEGF9, FBXO7, GGH, IFITM1, MED25, NIFK, ZIC2, SLC20A2, ANKDD1A, RPS3, NTAQ1, TIMM9, SFN, DNAJC25-GNG10,
PGLYRP2, DDX55, CASP8, MSRB2, ZNF527, ZNF454, RHBDD1, RPS20, GAL, RBM5, DNAJB13, CLCN6, BDNF, CENPB, CNN2, FBLN2, METTL24, INSIG1, PSD4, DKK3, MLN, MYBL2, EFL1, SPAG4, COX6A2,
STPG3, NOSIP, GPR31, CTIF, RPL36, TMEM106A, BTNL9, ZNF326, ABCG4, UBE2J1, PERP, RFX3, ADAMTS9, RBP2, CCDC28A, GABRB3, HUWE1, FOXJ2, ZNF776, MORN3, GPR143, SLFN12L, PTPMT1, NUP93, UTS2,
ZCCHC14, TRAM1L1, ANGEL1, SCYL2, PHETA1, POU2AF3, UBQLN4, SLC16A2, RSPH9, SDR9C7, ENC1, ZKSCAN4, IGFL4, GNAI3, DYNLT5, RBFOX3, HDAC9, RGS2, CYBA, MRPL4, SAA2, ZSCAN18, ZNF81, SHC3, ITCH,
GPR137C, TLE6, SLC35A4, SNTG1, RPL30, CLPX, SAT1, SCGB1C1, ATP9A, BCL9L, ZNF625, STOM, PRPH, FUT3, TCP11L2, ZNF724, ERN1, CALML6, IMMP2L, SMYD2, C10orf53, NXPH4, HS2ST1, TTF1, SYT13,
MRPL51, CCL25, RER1, MRPL42, CSKMT, TEX15, IFNAR1, KIF6, LTB4R, SNAP29, LEUTX, SYT6, HNRNPR, MS4A15, B3GNT7, CD59, KIF12, NPB, SPESP1, WASF2, TMEM150A, CCSER1, TMEM238L, KIF5B, BHMT2,
FBXL4, NFAT5, CRABP1, UTP20, SERPINB1, MGMT, APOBEC3H, PSMD2, ARPC3, PCDHB13, MTERF3, C1orf74, NEURL2, AHSA1, FKBP3, ABAT, CCDC144NL, CNR1, ICE1, GBX2, PCSK4, SKIC3, RHCE, SIGMAR1, SLC39A6,
RAP1B, FANCD2, TOX2, DUSP16, FADS6, ZNF462, GCC1, BRD1, RAD54B, MAPRE2, TNNI1, KRTAP10-5, PLEK, ADGRG6, EIF3J, ANKRD13C, DPH5, LAMB3, ATRN, GABPA, TRAM2, LHFPL7, DNAJC12, NDUFA11, ERICH4,
HES7, HAPLN3, KANSL2, SLA2, RPL27A, LRRC59, PBX3, APBB1IP, MBD3, BEX4, ERBB4, PCGF1, COLGALT1, MFNG, NICOL1, ADAMTS16, ZNF316, SYCE3, HOOK3, RNF17, BRD3, ANKRD63, APLF, CBARP, KIF7,
RPN2, KIF2A, GOLPH3, DPP3, DUSP7, CFAP99, GRIP2, ACOX2, KLK14, KALRN, PIK3AP1, BLOC1S4, EXOSC4, MGST2, FBF1, PRR30, TRAF2, ZNF703, AOC3, RBM48, SHISA3, RELB, CDS1, SNRPN, CNTNAP4,
ARAP2, TRBV20OR9-2, ECRG4, SNAP47, FGFR2, METTL8, UCN2, TSPAN13, CITED4, KRTAP10-6, MRFAP1, ABCG8, SYNGR4, ATP8A1, PCNX1, LYRM2, BCL2L1, RIMBP2, DCLK3, CCDC187, DNM1L, ARTN, PXMP4, ALG14, DENND2C,
GEMIN2, WAPL, TRAV8-3, NOD1, RASAL2, DIP2C-AS1, PMM1, MECOM, JUP, IP6K2, VIPR2, HDHD3, PXDC1, CLCN5, TRAPPC2B, ZBTB24, SART3, WDR43, ARPC1A, FTH1, EXT1, CD55, SPATA17, PA2G4, SIRPB2,
CPAP, BCL6, SCO2, EIF2AK4, LRP12, PRSS12, RAB3C, HAS3, E2F5, FGF1, SOD1, CHRM1, PGRMC2, STAB2, QSOX2, PXN, ACYP2, IQUB, AMHR2, SFPQ, CACNA1S, FAM161B, SPEM2, BHLHE40, TNIP1,
ULBP3, CNPY4, C9orf40, KCTD9, FAM76B, FER1L5, KLHDC8B, PTF1A, STK38, CD8A, RASEF, NUMA1, POU4F2, AK8, GIPC3, ALKBH4, ISLR, CDK6, THNSL1, PDZRN4, SLC38A7, FASTKD5, MT3, UQCRC1, ALOX5AP,
RNF157, DFFA, TMEM230, FBXL16, SIGLEC15, MAPK14, CELF5, MTIF2, INTS8, P2RX4, SPIDR, STARD10, ARHGDIA, COASY, GTPBP2, ENTPD5, SNRNP70, CELSR3, ULK3, YY1AP1, SHISAL2B, CHCHD6, MYC, TYMS, CSRNP2,
TNC, BMPER, STAC2, QRFPR, SAGE1, TSSK2, KIAA1586, RIOX1, NDUFAF3, ZFP36L2, PTGDR, NIPSNAP2, GIP, GAS7, ETV1, HERC3, PYURF, GABRD, ECE2, DOP1B, CYP4X1, NCBP2, SGPP2, CACUL1, SAMHD1,
RNF122, TSPAN32, CCDC13, IGLV3-16, BORCS8, EEIG1, BLOC1S6, ABHD14B, LRSAM1, OFD1, CARMIL2, SUMO4, POLRMT, APOB, TDRD7, TMEM120A, FTMT, MYOZ1, SPI1, LYPLA1, TCTN1, PRAM1, ALDH1A1, RNF224, LINGO4,
MTBP, HHIP, SEC14L1, SRRT, RTN4R, MYO3A, DDX1, NKX6-3, COPS7A, ENOX1, ZNF511, CHAF1B, SELENOW, WDR12, TMEM141, EIF1, MOB2, LSMEM2, H2AZ2, CDK16, WDR74, FOXD3, PITPNM1, ZNF28, CNN1,
TNR, CDKN2A, RIOK1, EP300, RBCK1, ELMOD3, OLFM1, INA, EPHA5, MZF1, HYAL3, SAG, CA13, HRH3, GOLGA2, C3orf22, LGALS12, ANO6, PDHA2, CCDC191, TMEM186, CDH16, SP7, CSDC2, CDH1,
IQCK, PACSIN3, OR56A3, FABP6, BIRC7, RUFY2, ZNF322, TCF20, ZNF524, SLC7A2, MIA-RAB4B, HOXB3, NFX1, AMBP, VOPP1, SMPD2, H2BC4, NT5C2, AJM1, USP24, EFNB1, DPEP1, FEM1C, KDM4A, LHX5,
APCDD1L, LRRC15, KPRP, PODNL1, RWDD1, COLQ, FUT1, DAP, CHML, EPC2, PIK3IP1, NCBP2AS2, NMU, CCM2, TAF1D, FBXL7, DLX2, SRSF9, P2RY11, SLIRP, GORASP2, CLDN16, SDR16C5, MYH3, TEKTIP1,
MKRN2, CRYAB, TAAR8, ZC3HAV1, KIF13A, PSIP1, RECK, BOD1L1, HMX2, YIPF1, RARRES1, PRADC1, ZNF652, NOP14, DCAF7, ANKRD36, ALAD, PLXDC1, RGMB, LYPD6, EFNA4, SIRPA, CCKBR, BABAM1, ID3,
ARID3B, YEATS2, RALGDS, RNASE7, CDC7, RNF7, BRICD5, PTX4, PRF1, ERC2, NLRP8, FAM227A, CEP83, POU5F1B, ZNF696, TTC14, ALG5, VNN1, CA12, RNF6, KCNJ10, BBOF1, SLC12A3, KIF26A, SLC47A2,
SLC16A7, ABCG5, TDP2, CCN6, DENND1A, FES, MIEF2, OTOR, TRAV9-2, PRSS21, SNX25, CENPX, IGF2, ELP5, ABCC8, MINDY1, SPATA25, WDR31, ZBTB17, KRTDAP, RAB39A, LRRC32, HMX1, SIX1, ISOC2,
NME1, ENDOG, XPO4, OGFOD3, IL15RA, RTL5, PSME2, ERF, AS3MT, SLC6A18, RPEL1, ABHD14A-ACY1, SALL1, RCE1, LRRC40, LCN6, GPLD1, REST, PLA2G3, DNAJB8, XKR9, CCR1, USE1, EIF2B2, ANKRD55,
EVA1B, DLG1, OSMR, PANX1, VAC14, AP3S2, WDR5B, FMC1, SLC30A9, IMPDH2, STX11, TRIM11, MBD3L1, DLG4, MX2, BSND, KCTD2, USP33, PGAP3, CCPG1, MMP16, PTPRZ1, RIDA, ZDHHC8, LDLR,
ZMYM6, H3-4, ZKSCAN5, CDCA7, PYDC1, GPR153, WIPF1, CTRL, FITM1, ATP12A, ABI2, MPHOSPH6, YTHDC2, KIT, WASF3, PRKCQ, ACVR2A, RAB25, TRMT112, PTCD1, MACC1, NAGLU, DTNBP1, MRTO4, DRC3,
TXLNG, DLX5, PCDHGB3, HSD11B2, RAB20, FHIP2B, TOMM7, ABHD17B, LARP7, DNAJC14, EAPP, TPM1, ADAMTS20, HDGFL3, ZGRF1, UBR3, NRDE2, NTN5, BMF, NUDCD3, BCAS2, HEBP1, KLHL26, CDAN1, MGRN1,
RDH10, ARHGAP30, PADI3, ZNF121, CABLES1, GYG1, SMIM39, ACAP3, SPPL2A, ITGAD, RAVER1, COL21A1, AMIGO3, NUDCD1, HERPUD2, AGXT, IFT57, PEF1, IL3, P4HA3, APP, IRF9, TMOD2, HOXD1, ANAPC13,
YES1, KLF17, EDEM3, SERINC2, RPP30, ADM2, C19orf73, SPRR2A, SCX, NCR2, IL34, FAM204A, ARFGEF1, CELSR2, DDX3X, ARVCF, GRK7, POLR2I, CT62, HMGA2, CDK5R2, PARP16, FRMD8, EIF4G3, TWIST2,
WDR1, DGLUCY, STEAP4, SNRPB, TYW5, FADD, DRGX, DPEP3, FCER2, CALML3, COX19, NEUROG3, RGS7BP, TUSC2, ZC3H11D, CYTIP, GPC4, ROR1, EMX1, STAMBP, HNF4G, FHDC1, PRSS42P, GUF1, DEDD2,
CC2D2A, PAQR3, FGF21, IL40, AGRP, ATOX1, CBLB, CTCF, PRR14L, NTN3, MAN1B1, ARMC9, RAB6B, TNFSF12, CUX1, TRMO, MAEL, GPR142, INTS12, WNT10B, SESN2, GANAB, DPF3, ELOVL1, ERCC1,
LY6D, SHC1, UBAP2L, PPY, MPRIP, PTRH1, CEP55, MCRIP2, DECR2, SLC35D1, CAPS2, TRAJ32, STOML1, NEK10, PDK4, TTC17, NOXO1, AURKB, DUOXA2, ILRUN, GPR152, PRSS56, ST6GALNAC3, TMBIM4, TMED7,
WIPF3, PKIG, ELOVL3, DOC2A, ST3GAL4, WNT3A, ACAD10, BACE1, SCN7A, ZFAND4, ATMIN, BEAN1, RASSF10, GRSF1, MAP3K7, SERTM1, HSD11B1L, PEX11G, RPL10L, ANKRD34C, PSG5, NOP56, CEP15, ANAPC11, PIGM,
PTGDR2, BRPF3, SRD5A2, TRMT61A, CD83, ALG8, KRT15, BKGD, CLTB, GTF2E2, FAM43A, VWA5B2, NUDT9, UBA2, PGK1, TP53BP2, ANKRD31, CFAP119, SLC5A5, TUBB2B, ZNF654, SERTAD1, ITIH1, SMC1B, PGP,
TRAV8-6, REXO4, SEC14L3, NUDT12, LGR5, ELK3, PTTG1IP, CAT, TARBP2, KEAP1, ZNF711, CD274, MMUT, CHAF1A, TIGD3, PCDHAC1, USP15, HSPBP1, ACSF2, FBXW2, LHX4, INHBE, PRSS36, WDFY1, NTNG1,
TECPR1, TMCC3, DENND4B, TULP2, RAB5B, IGLC1, COPA, HAUS8, TUT1, SLC25A4, KIF4A, GSTO2, PUS1, MRPL10, MDH2, SLC7A7, MRPL32, ANO8, CST9L, PCNX3, ZNF329, PREX1, PFN1, STRAP, SLC41A2,
NKIRAS1, SORCS3, CA6, PET117, MTRR, ZNF845, HELB, SRSF5, WBP2NL, ISL2, WDR83, SYNPO, ZNF836, GART, RIOK2, GLYATL2, NCOR1, KIF3C, CAVIN3, SENP5, AQP7, SLC5A7, HGFAC, NVL, GJB4,
SNTG2, RRP7A, KDELR2, HROB, ALDOA, SCD5, FAM135B, MCF2L2, OTUD6B, ZNF182, GORAB, NDUFB1, GPR37L1, MADD, XPOT, WDR83OS, UBXN2A, PPM1N, TEKT3, UBTD2, HSDL2, ACSS1, ZNF805, LCE1C, CAPN2,
ZAR1, HOGA1, PANO1, MRPS34, IGLV3-1, VMAC, GPR87, CBX7, SLC24A1, GUCA2B, RBBP6, DNAJC8, CDCA8, HTR5A, COCH, NPW, CUL9, MYBPH, ANKS3, FGFR3, NEDD8, DND1, CPNE7, HTR6, SHISA7,
GTF3C4, RAD21L1, C1QTNF1, DHX40, RTP3, TSNAX-DISC1, RUVBL1, ILF2, HOXA10, SPAG16, S100A9, FOXB1, SLC2A12, DTL, TMEM161B, ZFAND1, PDE5A, H2BC21, SLC6A8, PEX1, VSIG10, MIPOL1, HOMER2, MKKS, LSMEM1,
ADGRV1, ALPG, RALY, GFRA3, MCRS1, BLOC1S5-TXNDC5, TIMMDC1, NRBP2, RBBP4, TRIM60, FSIP2, HESX1, TBC1D16, VWC2L, PSMA8, BRDT, VASH2, BRSK1, LGI1, IL32, SEMA7A, CDH24, GRWD1, DGKD, CAPZB,
HOXD8, ZNF888, BRIX1, CALU, GPHRB, SUPT16H, F10, PAK5, SPATA7, RASL10A, CCDC154, RLIM, SNX11, MTRES1, ST8SIA2, FGD3, STAM2, GLIS3, ZNF552, PGM2, SMAD3, CFAP144, EIF4E1B, ZBTB37, CFAP251,
CTXN2, PNPT1, KCNE3, SLC22A15, TMEM74, GCNT1, DEFB124, ATP8B4, METTL27, DHCR24, MKRN1, LIMK2, DLX6, SGSH, EFCAB11, TSPAN33, CA14, NAXE, DRC8, C18orf54, SNX17, FEV, ALS2, WSB2, HNRNPUL2-BSCL2,
BIK, GPR139, SAP30BP, CAPN5, TRIT1, SLU7, NAIF1, ENO3, IL5, TM6SF2, SLC25A36, EPHB4, POLD2, ZNF784, ABCA4, RRAD, CCDC88A, PIGK, NANOS1, OPA3, C4orf54, ANO10, DEFB1, GNG3, LDLRAD1,
ORC4, HSPB8, ABHD18, CBY2, FEZ2, SERPINA3, CAMTA1, S100PBP, EML5, AVPR2, TRAV29DV5, WBP2, ATOSB, TMEM163, DOK3, RANBP1, EDAR, LRRC37A3, VTI1B, PPM1F, CAVIN2, HIGD2A, MATCAP2, ESRRA, CCDC157,
RAB32, CYP2U1, C2orf68, DNAAF5, PRMT6, SACK1C, CA11, CAB39L, OPRK1, TMEM98, ETNK2, FAM170B, TGIF2, CDR2L, CHKA, CCDC27, SLC35A2, NT5DC3, PSMB6, LOC440313, DNAAF9, GPBAR1, KPNA6, APOF, CACNB4,
BANP, EVL, RELL1, POMGNT1, CD24, ANTKMT, TTYH2, MMD2, ZNF69, BAIAP3, MISP3, DDC, SH3GL3, ODAD1, TSGA10, PSMD11, MSL1, CDKN2B, SNW1, UBXN6, TMPRSS9, SMAD6, CRIP3, RXFP4, MAP3K3,
CXXC5, SCAMP2, C6orf52, RCAN3, MYORG, DDX54, ZNF132, MOB3C, G2E3, ITM2C, ARHGAP22, FAM149A, FBXL12, IRF2BP1, LAMA5, KRT5, DMWD, NOL4, TCF7L2, TMIE, ZSCAN23, SUOX, RBM3, ZNF134, GALNT18,
INTS6, CD7, TPST1, RPAP3, RANBP2, ST6GAL2, TOPBP1, PIEZO1, GPR160, KSR1, VAT1L, PNLIPRP2, RFX6, HIPK4, ITPR3, DAAM2, LCN2, SNAPIN, CDH5, TAF1C, R3HDML, ADCY1, KCNMB1, ATOH1, AVL9,
ACAD9, RBM44, RRP12, POLK, ERAS, MET, IHH, PSPN, ZHX1-C8orf76, PTPDC1, HELQ, TRAJ52, MAOA, SLITRK1, EFHC2, LDLRAD4, PBX4, ZNF501, DYNC1LI2, KCTD7, VCAN, IGSF23, FXYD5, GADD45A, CLRN3,
MYOZ3, RBM39, ZBTB5, PTK7, UBE3A, THPO, SSH3, ANKS1A, NCCRP1, COQ8A, S1PR4, CCT5, MRAS, JARID2, FGF3, FOXRED1, NBL1, PRDM2, MIB1, CNTROB, C22orf15, TM2D2, MICOS13, TADA1, B3GNT8,
SEBOX, NUP50, CSRNP1, SPN, BPIFB3, MCM6, TNFRSF6B, PLEKHG5, INO80, TICAM2, BAG3, IFIH1, PIK3CA, ROCK1, GNGT2, ADAMTS7, CLMN, LMLN, ARID1B, MSRB1, ANGPTL6, CCDC136, TUB, ZXDC, SLC12A2,
CSF3, ODF2, DNAJB14, SBNO1, C10orf62, ZNF30, KCTD19, PLBD2, UFD1, RNF113A, TNS1, FAM114A2, ZNF706, MEAF6, PRORP, C21orf91, AIMP1, VCPIP1, TMUB2, IRF1, UNC45A, RPS27L, KIAA1217, KRABD3, ALDH3A2,
MYSM1, COMMD7, ARHGEF39, GPC2, ATP5F1D, SLC38A1, ARHGEF2, SAXO2, SLC29A3, SLC6A4, CNKSR1, DRC12, APAF1, RBM45, PLPPR5, TOP6BL, CHCHD1, ALKBH7, ELOF1, CD79B, MIER1, GIMAP5, MTRF1L, NIPBL, TSC1,
CLNS1A, AIRE, FREM3, KMT2B, ANKRD6, FBXW4, WNK1, TMEM9, CFLAR, FAM110C, SLIT3, RNF19B, SLC32A1, S100A16, CCNDBP1, SIRT2, TMEM213, TSHZ2, RPAIN, CDKN2D, RACK1, SCN4B, ZHX3, ACOT7, ETAA1,
CREB3L2, MSH2, MIDEAS, GDF6, MT1G, SEPTIN7, CAMP, PARP10, ILK, TMEM171, IGSF3, CBLC, NUMB, ARHGAP42, NUBP2, ARFGEF3, TDRD1, ZBTB46, COMMD1, NTSR1, PHGDH, AJAP1, WIPI2, SPIB, SORCS2,
PAQR5, FMNL3, SRA1, UBE2L5, TMEM158, VXN, ASPDH, MATN3, KRR1, DNAH5, ICAM5, SCFD2, SLC10A1, GPR180, RPS6KB2, NPFFR1, TMSB4X, FAAP100, MTMR12, MCTP2, CDHR4, STUB1, EIF2S1, JSRP1, KPNA5,
TMEM234, HPS4, ZFHX2, ZNRF2, MOCOS, ADGRE3, KREMEN2, TNFSF13, UNKL, PDE12, FBXO42, LEF1, MPG, NCOA4, ATXN7L3, ZNF692, LRTOMT, PLS3, DCAF17, DPPA2, TMEM59L, EPCAM, RBPMS2, ARL16, PEDS1-UBE2V1,
GBX1, GDPD4, CMTR2, ADCK5, ASIC4, ATG7, EXOSC3, GRIP1, CDX1, ZNF619, FNDC5, SEC16A, MIOS, ZNF562, ATF4, RECQL4, DERPC, NCBP1, CISH, TRAV8-1, KCNS3, MAP3K10, NAPB, DUSP10, PCDHA1,
SEMA4G, SCARF2, SLC2A13, TSN, PALM2AKAP2, CAV1, SMAD5, UTP25, AIPL1, EPC1, BRCA2, UBE2I, ZSWIM3, RPLP2, PLEKHO2, BDH2, TMEM132C, ZNF383, P3R3URF, EXOG, FBXO6, TRPC4, ROBO2, ASRGL1, CTF1,
DHX37, ZNF846, GSTA4, CIDEB, CD47, FIBP, GRAMD4, RNASEH2C, DCST1, C1orf146, UTS2R, LARP6, CNTN5, PDRG1, TMEM187, SRRM3, TRIM16, VPS51, CENPU, AVPR1A, H1-4, ATP6V1C2, RASSF4, DBN1, ZBED6,
HPX, PPP1R15A, FGFR1OP2, CD300H, GSG1L, TRAPPC9, PRR14, SKP2, PHYKPL, VEGFA, GRPEL2, TESC, ANKRD12, UNC119, PCDHA13, MRPL38, TUBA8, RASD1, RBP5, GH1, RAX, DEPTOR, DOCK4, ZZZ3, PAX8,
EXOC3L1, ITGAX, ZNF273, ARF6, DMTN, CSRP2, MTCH2, FBXO28, SPARC, NKAIN4, FAM163B, PTGR2, HNRNPA1, NPSR1, CLMB, STT3B, TRAFD1, SQSTM1, SDR42E1, PIGP, CYP2F1, WIF1, ZBED11, CD37, DRC9,
GATA2, TCEA3, LRP3, ENPP4, RNF19A, CD74, PTGDS, ARCN1, RASD2, SCARA3, EPGN, CNOT7, DEFA4, PHLDA3, ARL4D, LIMCH1, GPER1, SPRYD4, JHY, TRNP1, STARD7, ATP6AP1L, TRIP6, CD151, FAM193A,
PSMB7, CRY1, CLIP3, CDC14B, AMBRA1, C5orf47, FMNL2, EEIG2, ZNF626, ADO, GDF15, SPIRE1, CD209, SORT1, RTL6, SDHAF4, C3orf62, COMT, NDUFAF5, TWIST1, CFAP210, HSPE1-MOB4, APBB2, PRICKLE3, UXS1,
SNX32, CNIH1, PPAT, GNRH2, MDP1, ICAM2, AGBL3, BCAS1, SFTA3, BHLHE41, STARD4, MOV10L1, TMEM69, CCNP, VSIG2, CDPF1, TANK, ADRA1A, SLC2A4RG, ZYG11B, LRIG1, ACVR1B, ZNF365, FGD4, COPS2,
MAPDA, ATP5ME, EHBP1L1, CPSF3, TSPEAR, TNNT1, AMOT, RPS12, TBC1D10A, NUDT4, C20orf141, CDK11A, TMEM43, SLC38A4, ERVMER34-1, GABRA5, B4GALT4, CACNA1I, CHADL, ZNF235, TTBK1, KLK6, TMEM250, DNAH7, CLDN7,
BRI3BP, ABHD10, SMC3, WBP4, CHD1L, HMGCLL1, KCTD11, GGT1, ABCE1, HLTF, RFC1, CALCA, RHOT1, EPB41, CEL, CATSPERT, TNFAIP3, WNK2, CHIC1, THAP4, MRI1, S100A13, RPL26L1, JUN, M1AP,
ARHGEF3, VPS4B, SMG9, RIC3, TMEM270, CBX3, ZNF428, MARCHF10, PLS1, PEX16, RPS10-NUDT3, C6orf120, LRMDA, CDON, IQCE, SLC23A2, SCN9A, PRR29, CCSER2, NGRN, GTF3A, MAIP1, SLC35E1, PTGES3, PCNX4,
SULT1A2, ZNF862, STAR, LOC730098, INHBC, BHLHA9, CDH15, ADPRHL1, KCNIP3, RNF24, CPSF1, IGLV1-51, WNT1, SRPRA, EBF1, SDSL, SLC22A16, SLC6A16, FLVCR2, UNC5D, NPY2R, EGLN3, SHARPIN, RSBN1L, CCDC82,
GFRA2, FCMR, CFAP74, RNF112, ATP6V1G1, BHLHE22, ARFIP2, YWHAG, ATAD5, CEP162, TRNAU1AP, SLC39A11, KIRREL3, UNC50, MCM7, JAK1, MRPL22, MXRA7, SGK2, MIER2, TMED9, VGLL4, WFDC5, PLEKHD1, CZIB,
PIM2, PDCD2L, ADAMTS1, MEF2D, HEXA, KLHL17, CYP11B2, RAB7A, POLR2D, WDR7, AXL, PLEKHN1, ZNF740, EEF2K, AGAP1, TUBB6, TMEM222, ATP5F1B, FIG4, FGA, RCBTB2, KICS2, RASL10B, MED17, ORC5,
UBB, COPS8, FGF20, SMAP1, MCUB, TPP2, IKBKB, SLF1, CLASP2, SLC24A2, CPLANE1, SYCP2, CCDC194, MMACHC, BRF2, NOP58, WDR5, SRM, KCTD16, KAT2B, DVL2, SDHAF2, GFPT1, HSCB, SLITRK5,
SLC19A3, U2AF2, FCER1G, POLR2C, THAP3, TEX261, SYNJ2, COX11, OCC1, SRSF6, SHISAL1, PSMA4, PCNA, PLA2G4C, CCNT2, IQCH, DNAH14, CEMIP, HSD17B10, UFC1, FGFRL1, PUDP, SLC2A8, MRPS9, GH2,
DUS3L, SYCP3, KRTAP12-1, WNT10A, CTNNA3, CHERP, CAMSAP2, METTL9, SPRY4, ZNF684, REDIC1, IL1RAPL1, RAC1, STARD3NL, CALCR, CABP1, GTF3C3, MOB1B, HCK, BTG2, PSTK, ORMDL3, C1QTNF2, NWD2, NBPF1,
TCTN2, ZNF385B, CMC1, KRT82, ILKAP, HTATIP2, YIPF4, GRIK5, MARK4, TMEM127, PPP6R1, ACBD4, ARHGAP28, RNF217, HASPIN, C3orf70, JAG1, USP10, CCT6A, TLNRD1, TMEM160, RBM11, C1orf167, PWWP3A, RHOD,
VPS45, PHETA2, CENPP, EPHA6, NCBP3, RNF207, POLR3B, REPIN1, SPIRE2, TSPO, PTPN11, ENY2, MCMDC2, PTPRG, C18orf63, CWC27, AARS1, DNAJC22, U2AF1, WDR87, CRPPA, SAP25, DERA, SRSF7, ST3GAL5,
ELL, SLC38A3, DIPK2A, SEC61A2, TEX48, CSMD1, TRAPPC3, CDH10, NUP58, PRKAB2, CASQ1, THAP11, RPL21, NETO2, FAIM, JMJD7, CAPRIN1, CDK19, ZZEF1, DHX36, CAMK2N1, KLK1, GLDC, PITPNA, TMEM130,
DDX25, ZNF710, DALRD3, ZNF682, SHPK, MBNL2, FBXW8, CAMSAP1, PANX2, ALDH1L2, CTNNBIP1, FRMPD2, PGGT1B, MBTPS1, PRKCB, APOL2, PNKD, XPA, TRA2A, ANKMY1, VPS39, VPS28, CKMT2, ZIC4, CDK18,
NR1H2, XTBD1, ZNF33A, STK33, NLRP12, H2AX, TRIM38, APPL2, LONP2, ZNF793, CHRNB1, ARHGAP26, HMGN4, NR5A1, TBC1D1, ZNF45, SLFN11, QRICH2, PSMD10, METTL1, DNAAF11, STOX1, ECHDC3, TP53AIP1, ABCC3,
TNN, NTS, KANK3, HCFC1R1, AIFM3, OTX1, VAMP3, NDUFS7, UPF1, MBOAT1, SLC3A2, FBXO43, FASTKD4, PIK3R6, VPS13D, TYSND1, ATL3, MYOF, TTC22, VSIG8, NMNAT3, CDC123, SOX7, IZUMO4, FOXF1,
ZNF579, RSKR, ZBTB39, ADCY4, CCT4, ANAPC4, TAF3, PGGHG, CFAP298, SLC36A4, RTEL1-TNFRSF6B, GATA4, CCND2, ZNF621, CENPT, CEP131, SGSM1, SLC6A13, FOXL2, RTL1, OGDH, MYL6, PFN3, MEIS3, RP1L1,
AP3B1, CAMKMT, ASB4, CTPS2, POLA1, TPR, ZNF664, RANBP9, BCAS4, TSPAN3, FNBP4, DBP, ZNF407, ZNF747, CYP11A1, AHCYL2, FAM133B, PARP11, DDX19B, KIF3B, HPS3, ZNF573, CD72, FRA10AC1, AHCYL1,
GLI3, MRPL20, HOXB13, BCL11B, ZSCAN25, ASAP2, CBY3, ALG12, PILRA, BRCA1, HDAC3, PGBD1, SART1, SEPHS2, SMG6, FBXL8, ZC3H11A, COX14, SLC16A13, VKORC1, ZMAT4, DNMT3B, TRAV13-1, SELENOM, LIMA1,
PCSK7, PNRC2, SUDS3, OSTM1, SPMIP9, FGF7, C1GALT1C1L, H2BC9, EIF2B5, CBX4, FJX1, OLIG2, UTP18, INHBB, CDK20, BAHCC1, NUDT16L1, DBR1, DRD2, AFAP1, UAP1, ALOX15B, RPRD2, NEIL1, CKS1B,
TNNT2, POLR2G, ENOPH1, SSMEM1, SETD1B, PLCG2, HPGDS, CPT1C, ATM, SYT1, PIH1D1, PTPN21, CADM4, CATSPERE, NFIC, RAB22A, CFAP126, SLTM, ZFP90, ANKRD46, NRF1, GARIN5A, SIGLEC9, FERMT3, ATP1B3,
SLC25A24, SLC39A8, HAGHL, TDRD9, MRPL2, CARD11, ASCC3, PSTPIP1, ZBTB26, DIMT1, SYNJ1, TKTL2, CLEC2L, RCSD1, SPATA3, PLK2, NICN1, EFCAB7, GUCD1, LRCH4, KIAA1210, CDK5RAP3, CCNC, PMEPA1, FOXC1,
ZCCHC10, BTG1, UBL7, ATRNL1, CST6, OGT, ZBTB20, ZNF624, CD99L2, TSHZ3, NPAS1, MYADM, SLC9A7, USP50, GNPTG, P3R3URF-PIK3R3, JPT1, IL31, MICALL2, ELOA2, CDO1, GRP, TOX, CENPE, PRELID1,
SDHB, NOP16, PNPLA5, BAD, HDAC10, NDRG3, LPAR2, TRIM7, CNPY2, ATXN7L2, MGAT3, HDHD2, USH1G, POGLUT2, SAFB2, PLEKHA2, RIMKLA, ABLIM3, SFXN3, SNRPC, WRN, TTC32, OVCH1, GCG, RPGRIP1L,
ASIC3, RCOR1, CENATAC, AGA, IQCF5, SLC35H1, SPOCD1, CTRB2, IFRD1, TRAP1, IZUMO1R, CBR4, GCC2, SEMA4F, C11orf24, ZNF213, COPS7B, GPR35, TWNK, GRID2IP, ITGA4, SYNGR1, TEKT1, STRIP2, SERPING1,
PRRX1, BZW2, STMN1, TNFSF8, SH3RF1, PREB, POU6F2, TSC2, EXOSC2, ABCC4, QPCT, LRFN2, ZBTB43, POMT1, CDC42EP4, KLHL10, TMX1, FAM161A, OBSCN, ASGR1, MINPP1, SYNM, MEDAG, HOXC6, VPS33B,
CNPY1, SMIM32, GTF3C6, FUCA2, YME1L1, TMEM63A, SLCO4A1, GMPPA, SHISA8, PABIR2, RTP1, ALG3, DOCK7, WAC, PNMA8A, BET1L, ITGB4, TBC1D8B, FARSB, NDUFS6, SLC26A11, GPR4, TEX44, EHHADH, CTSH,
VIT, TYW3, PBDC1, SLC34A2, IGDCC4, KRT86, ZSCAN31, LRRC10, TLCD4-RWDD3, SLC10A6, ABL2, PXYLP1, SLC12A9, C1orf56, VNN3P, TIPRL, PLEKHH1, LRRK1, SH3BP1, CHI3L2, ZDHHC18, SIPA1L1, MVB12A, TBC1D22B, IMMT,
SMNDC1, NSMCE2, HECA, TIMP2, SRPK2, DNAJC10, IFT22, FZD2, KNDC1, DNAJC27, ATIC, ARSI, EXOC3L2, TMEM200B, MYL12B, LDLRAD2, SLC44A1, TP53, COL26A1, CLEC16A, KCNS1, E2F8, CFAP52, CACNG1, ADAMTS18,
PRDM15, SNAI3, AKIRIN1, MLX, KAT5, POMGNT2, SHMT2, HPCAL4, PINX1, QSER1, NDST2, TRPM8, EPG5, RBP3, SLFN13, MUL1, GABPB2, FUT4, TESK1, TACO1, MICOS10, HEXD, ZNF878, MIDN, C1QA,
PCDHB3, MORC4, PADI1, PCYT2, RBM7, PAIP2, PSG1, NKX2-6, KRT7, MATR3, TGFBRAP1, TTC34, ZC3HAV1L, MPO, PDZK1IP1, SLC1A1, ABCB8, EXOSC9, GSTM3, HOXA6, PEBP4, PRR34, ADI1, MELTF, CHM,
FHL3, MAGOH, C19orf67, ZNF697, USP28, AP1S1, CTSD, ZC3H7B, BPIFB4, PSMB11, JPH3, DYDC1, SLC4A10, TAC4, DTWD2, GINS2, PPARGC1B, FIZ1, SEMA3G, IFT70B, CDKN3, GRK5, RGS7, TRIM47, RTEL1,
RNFT2, TGFBI, RB1, CCNH, FREY1, DAPP1, EFNB3, PAPOLG, CEP152, BAX, TMEM147, GATA3, ST6GALNAC6, RRM1, CEP57L1, PSMD4, ADRM1, AKR1C2, CD164L2, NT5DC2, TAF9B, ARHGAP40, PTPRN2, CCDC86, AP3D1,
ELAVL2, ZNF317, ZKSCAN7, LCE4A, SLC9A8, ISX, FKBP8, KANSL1L, C10orf143, REEP2, PABIR3, RPL15, SPATA6L, NPHP4, ZNF396, C22orf31, SNAPC5, AMFR, PPEF1, MPP3, FAM168A, CD52, TBR1, BPNT2, CXCL17,
IGKV1-6, SACK1A, PITPNM3, PPP1R3E, PROC, ADGRB1, SPAG7, CTSW, SPECC1L, OXLD1, SIKE1, RGS17, PHLDB3, ANG, ATP6V0E1, CTBP1, SESN1, BEX2, CEP120, BTN2A2, SYVN1, ARHGAP19, KLK7, C2orf15, ZWILCH
